microRNA: hsa-miR-424*
Species: Homo sapiens
Database: miRecords validated targets

Validated targets (1):
- LGALS3 (galectin 3): PMID 17889671
